GO term: positive regulation of telomerase catalytic core complex assembly
Species: Sus scrofa
Database: Gene Ontology annotations
Description: Any process that activates or increases the frequency, rate or extent of telomerase catalytic core complex assembly.
Identifier: GO:1904884
Synonyms: positive regulation of telomerase catalytic core complex formation; up regulation of telomerase catalytic core complex assembly; up regulation of telomerase catalytic core complex formation; up-regulation of telomerase catalytic core complex assembly; up-regulation of telomerase catalytic core complex formation; upregulation of telomerase catalytic core complex assembly
Parent terms: is a positive regulation of protein-containing complex assembly; is a regulation of telomerase catalytic core complex assembly
Regulates: positively regulates telomerase catalytic core complex assembly
Aspect: biological process
Evidence codes: IEA electronic annotation

Genes annotated directly (2):
- ATM (ATM serine/threonine kinase): involved in, IEA
- ATR (ATR serine/threonine kinase): involved in, IEA
